Structure: parasegment 3
Species: Drosophila melanogaster
Database: Alliance of Genome Resources curated wild-type expression
Description: Embryonic metameric unit comprising the posterior compartment of the labial segment and the anterior compartment of thoracic segment 1.
Identifier: FBbt:00000141
Parent terms: is a parasegment
Child terms with annotated genes: prothoracic segment anterior compartment (1)

Genes expressed here (8):
- eve (even skipped): (embryonic stage 5, in situ reporter) PMID:8626035; (embryonic stage 4, immunohistochemistry) PMID:2884106; 38 more
- dpp (decapentaplegic): (embryonic stage 14, in situ reporter) PMID:10934014
- Antp (Antennapedia): (embryonic stage 11, immunohistochemistry) PMID:7555708; (embryonic stage 16, in situ reporter) PMID:8096172; 1 more
- tsh (teashirt): (embryonic stage, transcript expression) PMID:1846092; (embryonic stage 11, immunohistochemistry) PMID:7555708; 3 more
- Ubx (Ultrabithorax): (embryonic stage 15, in situ reporter) PMID:8101171; (embryonic stage 16, in situ reporter) PMID:8099546
- Scr (Sex combs reduced): (embryonic stage 11, RNA in situ) PMID:2450726; (embryonic stage, immunohistochemistry) PMID:7498737; 11 more
- salm (spalt major): (embryonic stage 11, immunohistochemistry) PMID:7905822
- FoxK (Forkhead box K): (embryonic stage 16, RNA in situ) PMID:19075113

Further genes annotated to more specific terms (1):
T48
